Organism: Danio rerio
Source: Alliance of Genome Resources disease annotations
Evidence codes: IEA electronic annotation

Associated genes (2):
- apoea (apolipoprotein Ea): implicated via orthology, IEA based on APOE (Hsa)
- apoeb (apolipoprotein Eb): implicated via orthology, IEA based on APOE (Hsa)

Disease: sea-blue histiocytosis
A sphingolipidosis characterized by dysfunctional metabolism of sphingolipids.
Identifier: DOID:4423
Synonyms: sea-blue histiocyte disease; sea-blue histiocyte diseases; sea-blue histiocyte syndrome; sea-blue histiocytoses
Parent terms: is a sphingolipidosis; is a non-Langerhans-cell histiocytosis; is a Dyslipidemias
